Organism: Caenorhabditis elegans
Source: Alliance of Genome Resources disease annotations
Evidence codes: IEA electronic annotation

Associated genes (1):
- kqt-3 (Potassium voltage-gated channel subfamily KQT member 1): implicated via orthology, IEA based on KCNQ1 (Hsa), Kcnq1 (Mmu)

Disease: long QT syndrome 1
A long QT syndrome that has material basis in dominant inheritance of mutation in the KCNQ1 gene on chromosome 11p15.5-p15.4.
Identifier: DOID:0110644
Synonyms: long QT syndrome, LQT1 subtype; long QT syndrome type 1; LQT1; LQT1 subtype; ventricular fibrillation with prolonged QT interval
Parent terms: is a autosomal dominant disease; is a digenic disease; is a long QT syndrome
